Gene set: neuromuscular process
Species: Homo sapiens
Database: Harmonizome dataset GO Biological Process Annotations 2023
Description: Any process pertaining to the functions of the nervous and muscular systems of an organism. (Gene Ontology, GO_0050905)
Link: http://amigo.geneontology.org/amigo/term/GO_0050905
Set type: biological process
Association: gene-biological process associations from curated gene annotations
Measurement: association by literature curation

Genes (19):
- DCTN1 (dynactin subunit 1)
- CHRNA1 (cholinergic receptor nicotinic alpha 1 subunit)
- CLN3 (CLN3 lysosomal/endosomal transmembrane protein, battenin)
- STRA6 (signaling receptor and transporter of retinol STRA6)
- UBA5 (ubiquitin like modifier activating enzyme 5)
- PAFAH1B1 (platelet activating factor acetylhydrolase 1b regulatory subunit 1)
- AGTPBP1 (ATP/GTP binding carboxypeptidase 1)
- TPP1 (tripeptidyl peptidase 1)
- PRRT2 (proline rich transmembrane protein 2)
- SHANK1 (SH3 and multiple ankyrin repeat domains 1)
- GCH1 (GTP cyclohydrolase 1)
- KCNA1 (potassium voltage-gated channel subfamily A member 1)
- HOXA1 (homeobox A1)
- MYCBP2 (MYC binding protein 2)
- NRXN1 (neurexin 1)
- CHRND (cholinergic receptor nicotinic delta subunit)
- TIFAB (TIFA inhibitor)
- NEUROG1 (neurogenin 1)
- DCANP1 (dendritic cell associated nuclear protein 1)
